Organism: Rattus norvegicus
Source: Gene Ontology annotations
Aspect: cellular component
Evidence codes: IDA direct assay

Genes annotated directly (1):
- Arpc1b (actin related protein 2/3 complex, subunit 1B): part of, IDA PMID:25637714

Further genes annotated to more specific terms (2):
Actr3, Dnm3

GO term: tubulobulbar complex
Actin-based structures involved in establishing close contact between Sertoli-Sertoli cells or Sertoli-spermatids in the seminiferous tubules of the testes.
Identifier: GO:0036284
Synonyms: TBC
Parent terms: is a protein-containing complex
Child terms with annotated genes: apical tubulobulbar complex (2); basal tubulobulbar complex (1)
